# nuclear membrane

Organism: Drosophila melanogaster
Source: FlyBase phenotype annotations (phenotypic class, or the anatomical structure affected)

Genes whose perturbation gives this phenotype (5):
- Lam (Lamin): Lam<K2> (adult stage) PMID:34525372; Lam<9> (pharate adult stage) PMID:15996653; Lam<14> (pharate adult stage) PMID:15996653; 1 more
- salto (salto): salto<1> (spermatogenesis) PMID:30601696
- spn-B (spindle B): spn-B<BU> PMID:12361566
- stg (string): stg<5> PMID:2702688; stg<3> PMID:2702688
- Torsin (torsin): Torsin<KO78> (larval stage) PMID:34313336
